Organism: Homo sapiens
Source: Harmonizome dataset GO Biological Process Annotations 2023
Set type: biological process
Association: gene-biological process associations from curated gene annotations
Measurement: association by literature curation

Genes (20):
STX1B, CEP83, STX4, STX6, STX8, STX3, STX5, STX19, STX2, STX10, STX1A, STX11, CLN3, CAV2, STX7, STX16, STX17, TSNARE1, STX12, USO1

Set: vesicle docking
The initial attachment of a transport vesicle membrane to the target membrane, mediated by proteins protruding from the membrane of the vesicle and the target membrane. Docking requires only that the two membranes come close enough for these proteins to interact and adhere. (Gene Ontology, GO_0048278)
Link: http://amigo.geneontology.org/amigo/term/GO_0048278
